# synaptic vesicle fusion to presynaptic active zone membrane

Organism: Mus musculus
Source: Gene Ontology annotations
Aspect: biological process
Evidence codes: IBA biological aspect of ancestor; IDA direct assay; IEA electronic annotation; IEP expression pattern; IMP mutant phenotype; ISO sequence orthology; TAS traceable author statement

Fusion of the membrane of a synaptic vesicle with the presynaptic active zone membrane, thereby releasing its cargo neurotransmitters into the synaptic cleft.

Genes annotated directly (7):
- Prrt2 (proline-rich transmembrane protein 2): involved in, IMP PMID:27052163; IBA
- Snapin (SNAP-associated protein): acts upstream of or within, IMP PMID:19217378
- Stx1b (syntaxin 1B): involved in, IDA (occurs in neuromuscular junction) PMID:24587181; IEP (occurs in neuromuscular junction) PMID:24587181; IMP (occurs in neuromuscular junction) PMID:24587181; IBA
- Stxbp1 (syntaxin binding protein 1): involved in, TAS PMID:16782817; ISO
- Syt1 (synaptotagmin I): involved in, ISO; IEA
- Vamp1 (vesicle-associated membrane protein 1): involved in, ISO
- Vamp2 (vesicle-associated membrane protein 2): involved in, ISO

Genes annotated directly: involved in, IBA (7):
Snap25, Stx2, Stx11, Snap47, Snap23, Snap29, Stx19

Identifier: GO:0031629
Synonyms: synaptic vesicle fusion to pre-synaptic membrane; synaptic vesicle fusion to presynaptic membrane
Parent terms: is a synaptic vesicle membrane organization; is a vesicle fusion to plasma membrane; part of synaptic vesicle exocytosis
